Curated Gene Ontology annotations of one organism
Evidence codes: ISS sequence or structural similarity

host cell nucleus (cellular component, GO:0042025)
- P0DTC0 (Small delta antigen): located in, ISS

Organism: Hepatitis delta virus FH27
